Transcription factor: Nelfa (negative elongation factor complex member A, Whsc2)
Organism: Mus musculus
Source: TFLink, small- and large-scale evidence (part 2 of 4)

Targets, continued:
Gfm1 Nudt2 Snrpf Csde1 Mlxipl Zfp747 C2cd5 Psmb6 Zc3h18 Cnot12 Rbm43 Irgq Chst10 Krit1 Tubgcp3 Rbm12 Fau B9d1 Tmem130 Lmf2 Plekhm3 Srprb Dexi Ptpn9 Atg2b
St8sia4 Erbin Wdr11 Zfp37 Susd2 Trim59 Ggnbp1 Emp2 Klhl42 Chadl Gtf3c2 Chd1l Plekha4 Tlcd2 Erp29 Dap Phip Atosb Sp6 Tctn1 Prag1 Unkl Ak8 Tgfbi Dnajc13
Il13ra1 Ark2n Tomm70a Vars1 Tle4 Phf23 Mafa Dnajc27 Chd8 Fastkd5 Mrc2 Lmbr1 Bche Ndufs2 Thoc1 Plce1 Slc13a3 Mvd Calca Midn Ttc7 Mybl2 Zfp82 Hscb Ahrr
Gch1 Nedd1 Lrrn4 Cracd Lhpp Mmut Ube2g2 C4b Wnt7a Slc46a1 Prpf19 Pde5a Ginm1 Tdh Orc2 Dtx4 Arl8a Tgm1 H1f1 Phf21b Cftr Creb5 Ctu2 Hmga1 Dkc1
Ndufaf7 Mdm2 Ctr9 Mcl1 Ripor1 1700069L16Rik Fam131a Dzip1 Trdmt1 Mrpl35 Ppcs Akap10 Rnf11 Il15 Insr Arhgef4 Alb Nab2 Kcnip2 Mtmr4 Ywhag Sbk2 Slc47a1 Zfp418 Arl2bp
Rtraf Plbd1 Pars2 Stmn1 Vwc2 Elk4 Gm7008 Trp53inp2 Trpv4 Sox6 Snrnp48 Aatk Ccni Ano3 Zmpste24 Ablim1 Wdhd1 Taf6 Rif1 Lancl1 Coxfa4l3 Lrriq3 Atf6 Col7a1 Ugt2b1
Dynlrb2 2210418O10Rik Cd160 Xpnpep1 Slc30a5 Ube2j2 Cmpk1 Xrn2 Gap43 4933415A04Rik Ddx46 Pomk Rnf167 Hras Camk2d Lyar Cyp4f13 Dst Vamp3 Mfsd12 Pid1 Ripk4 Klhl24 Haus6 Tmem51
Osbpl9 Fbxl21 Crmp1 Scaf4 Cops8 Sycp3 Scrt1 Fbll1 Slc7a3 Rnf40 Sox7 Pank1 Mms22l Atp6ap2 Jkamp Dchs1 Tex22 Gm2897 Cdk13 Lsm1 Osbpl2 Med7 Dync1h1 Arl4a Ffar4
Sh3bp1 B3gnt9 Cpt1a Akr1c20 Commd5 Mtdh Seh1l Lrp10 Enkur Acad10 Actn3 Hoxb5 Tesc Os9 Fmr1nb Ints14 Keg1 Hs6st2 Ttpa Coch Oxr1 Azi2 Bfar Erfe Tfb2m
Nanp Nab1 Clk1 Fads6 Tma7 Spn Nasp B3gnt8 Frat1 Psg16 Ipp Wipi2 Slc35d2 Cyp4v3 Igsf9 Tbc1d22a Foxa2 Ism2 Caln1 Tti2 Hmox2 Steap3 Crebl2 Blcap Galnt17
Cytip Ptprs Adrm1 Thumpd1 Pja1 Aldh8a1 Dbil5 Rbm4b Rnf215 Gstk1 Dot1l Ift74 Plg Crabp2 Ctsh Mrpl34 H4c1 Gzf1 Dmxl2 Stk38l Ubqln4 Dapk3 Twf1 Lrch1 9430015G10Rik
Osbpl10 Iqcc Rps7 Fam53a Orai1 Cyria Gstp1 Serpinb6a Cr1l Agrn Ifit1 Hnrnpab Snx19 Dhx8 Klf15 Pik3r4 Gpaa1 Polrmt Smad2 Xrcc3 Fancf Wnt4 Clcn6 Prdm15 Frmd4a
Ring1 Ifi205 Tatdn2 Shank2 Smc2 Dtx1 Dmxl1 Max Dcun1d3 Anp32e Slc68a1 Rbm27 Cyb561 Auh Plekhg5 Son Nrbf2 Creb3l1 Malt1 Smg1 Mcub Tln1 Slc35g1 Meiob Ssu2
Cep295 Trmt11 Xrra1 Rtkn Ap5m1 Hps3 Cdk14 Rgl1 Chkb Mapkap1 Tarbp1 Akap5 Hnrnpa2b1 Nipbl Aaas Tulp3 Tgif2 Rnf141 Ccdc158 Mab21l2 Rpp21 Pcdhgb4 Zfp708 Sphk2 Osbpl7
Tbc1d10b Snx25 Senp6 Mff Atp6v1g1 Fzd1 Zkscan8 Cox8a Slc29a4 Ankrd37 Supt16 Mkrn1 Wars1 Ubl5 Mosmo Cdh18 Slit2 Qrfprl Rpsa Igf2 Slc39a9 Rgmb Bop1 Zfp276 Ppef2
Dcaf6 Ube2a Tmf1 Tle3 Nrip1 Lrp12 Prkd1 Eif3d Enpp3 Gramd1b Otogl Dars1 Pop4 Apoa2 Bend4 Ulk3 Tgfb3 Zc2hc1c Ddx11 Bmi1 Rad9a Rdh13 Atp6ap1 Scarf1 Gm28044
Cfap74 Mmadhc Ripply3 Katna1 Carhsp1 Rfx1 Nsmaf Pcdh19 Bora Srgap2 Vac14 Selplg Wfdc21 Snx20 Tmem138 Rpl32 Syt14 Glrx3 Gm3264 Mrpl57 Dennd5a Drd4 Arpc2 Flvcr1 Fkbp1b
Tcim Fasn Ap2a2 Nrep Slc39a6 Cyp4f14 Mark3 Hmces Snx5 Slc5a3 Churc1 Mtmr7 Wdr45b Tomm5 Tnfsf9 Sec23ip Pla2r1 Mdm4 Ctnnd2 Zfp970 Yes1 Elapor1 Ryr2 Eif5b Smc6
Trappc2 Mrpl1 Rnf114 Oga Ap2m1 Alms1 2310009B15Rik Ppt1 Bfsp1 Cd300lb Dnaja3 Macrod2 Fkbp10 Htra1 Ece2 Ptges2 Nkapl Tbcel Col18a1 Coq7 Qdpr Med30 Pdss1 Lef1 Alas1
Dnaaf19 Gpx4 Tmsb4x Pdcd2l Suv39h2 Ccnf Prdx5 Tspyl3 Hacl2 Arhgef10l Rcc2 Ube3c Nicol1 Apcs Egln2 Rpl31 Rcbtb2 Qtrt2 Thtpa Gipc1 Gnao1 Slc31a2 Dynlt2b Moap1 Mettl9
Ptgs2 Nudt14 Pgap1 Sema4a Lrrc49 Dhx34 Amacr Rnf144b Epb41 Samd9l Cdr2 Cenpa Cebpb Spag1 Ltn1 Ank2 Scamp2 Itpkb Mbd5 Gm37988 Efhd2 Bin2 Jagn1 Six4 Nkiras1
Chrna10 Sulf1 Ddx1 Sec16b Adamtsl4 Mx2 Ncor2 Gata6 Akt2 Kdm3a Tnpo1 Coq4 Sf3b4 Uchl3 Prpf40a Igfbpl1 Zfp462 Lrrc31 Mtco2 Mttp Hs3st3b1 Arg1 Sec22c Higd2a Hars2
Crxos Zfp985 Ncs1 Mybph Sertad3 Map7d3 Srfbp1 Tmem50a Tpcn2 Plod2 BC106179 Arhgef15 Mdh1 Nod2 Plag1 Ggcx Hrob Kctd12 Sdr39u1 Cenpx Ppfibp1 Ap3b1 P2rx3 Ptpn3 Usp11
Cops2 Vhl Cyp4f17 Fntb Ipmk Kmt2b Cercam Dpm3 Slc37a1 Exosc10 Coro6 Nt5c3b Hsh2d Spa17 Atp11a 2310057M21Rik Atxn7l3 Ubox5 Arhgef12 Tmem25 Ccdc112 Irak2 Cxxc5 Saxo6 Cluh
Ebna1bp2 Epb41l5 Cenpm Dhcr24 Tnfrsf23 Celsr1 Oip5 Mrpl33 Arhgap39 Ddx3y Sc5d Exosc9 Phf20 Tmem219 Phf3 Slc4a4 Perp Vdac1 Coro1b Fdx1 Phtf2 Trmt1l Ift88 Ccna2 Kdsr
Cd2ap 6430550D23Rik Brox Gsk3b Rell1 Rab10 Itm2b Ttc14 Ppard Rps27a Sh2d3c Sdf2 Crcp Gm13278 Mapk13 Ipo13 Dhx38 Phlpp1 Trp53 Rheb Fndc3a Ncbp3 Pals2 Gstm7 Ccdc80
Atat1 Slc16a10 Acadvl Nr2c2ap Nnat Ccnl1 Dcn Ube2e3 Tbc1d10a Lhfpl4 Cdc27 Brk1 Acap2 Myc Abhd5 Catsper2 Alkbh1 Zmynd8 Ppif Rsrp1 Wdr19 Dnase1l1 Rtl8b Mpdz Kynu
Nudt16 Mocs3 Sez6 9130008F23Rik Tcirg1 Ophn1 Tm9sf3 Mecp2 Podnl1 Gm5444 Tshz1 Thsd4 Scrib Brd10 Rdh11 Stap2 Serpina3n Dstn Knstrn Kat2b Rps6ka4 Pfas Tnpo3 Troap Il1rl2
Cdk10 Nhej1 Dip2a Desi1 Lrtm1 Ndufa1 Aqp8 Stpg1 Rufy3 Cstf1 Ccndbp1 Faap20 Arf6 H2-T10 Acad9 Trappc13 Nmt2 Nsl1 Zmym6 Phgdh Ndc1 Ptprr Cd99l2 Calcrl Gnb2
Mtmr6 Lrp2bp Chrm1 Acbd6 Polr1e Sult6b1 Tmem129 Ribc1 Zfp93 Fam76a Dcun1d1 Prkar2b Cdh13 Wdr44 Capn15 Prdm11 Sorcs2 Xaf1 Gpr137 Rangap1 Tlcd4 Adamts4 Ppp1r7 Vdr Ptcd1
AI987944 Gca Ube4b Abhd3 Nkrf Ebp Atpsckmt Hspa12b Cdh15 Hectd3 Eogt Gpr75 Rps19 Mon1b Rnf7 Slco3a1 Arid5a Bloc1s6 Evpl Sh2d4a Dgkd Glyr1 Stbd1 Srrm1 Capn7
Aldh3b1 Inhbb Mast1 Erc1 Pigb Zzef1 A530084C06Rik Heg1 Fndc3b Zc3h12d Sema3g Pcdh17 Acsf2 Hdac5 Zfp566 Srsf10 Atp1a1 Tymp Scaf11 Bnip3 Usp32 Krcc1 Ankrd16 Gm26938 Cand1
Sptssa Purg Ankrd35 Neurl4 Mtg2 Arhgap22 Ccdc122 Lrp6 Gcc1 Ccdc82 Gdf9 Pm20d1 Rab43 Lrrc63 Fbf1 Abtb2 Dhdds Rnd3 Pabpn1 Tas1r1 Cblb Map3k8 Rnf186 Enc1 Nle1
Nusap1 Nop53 Lrp5 Cemip2 Lrrc71 Rpp40 Gm11175 Prmt6 Usp5 Gm20503 Znrf1 Klhl22 Sin3a Pip4k2a Ufsp1 Pot1a Ar Adh7 Otop2 4930558K02Rik Ugcg Sfxn3 Syndig1 Pdlim3 Luc7l
Fmnl3 Synj2bp Ubqln2 Psma6 Adipor1 AA986860 Gpatch1 Appl2 Cox7a2l Arsb Ppic Clybl Phactr4 Tmem184b Preb Mtnd4l Nudt8 Slc15a4 Elmo1 Slc67a2 Mcf2l Commd2 Agap3 Arc Lrig2
Akap17b Penk Ihh Rab8a Fbxo44 Mllt3 Uso1 Dalrd3 Ube2w Slc6a12 Plcl1 Bend5 Zfp455 Zfp219 Mafg Cox7a1 Nos1ap Cyp2a5 Stpg3 Eif1 H2bc27 Nemf Spin1 Zfyve28 Snx18
Lyrm9 Cyb5d2 Pi4k2b Dyrk2 Ifi211 Plk2 AU040320 Fhod3 Yy1 Lhfpl7 Tars3 Map3k3 Ercc8 Bub1b Gtf2h4 Bcar3 Aldh4a1 Larp1b Abcb10 Zfp866 Tunar Smarcd2 Lrat Gm5468 Vcan
Nadk Copg1 Efcab11 Rnf5 Rexo1 Pkd2l2 Maskbp3 Oscp1 Snrpd2 Bap1 Pcyt2 Pithd1 Chmp7 Maged1 Dph6 Dda1 Pebp1 Rubcn Mrps33 Cfap91 Amotl1 Zfp451 Pard6a Prtn3 Ube2h
Galk2 Fbn2 Wdr93 Reep2 Myo9b Ldha Pwp2 Celsr2 Fam133b Hormad1 Nsdhl Ehd1 Fibp Hnrnph2 Thoc7 Lman2l Prkar2a Abca16 Smim30 Spdl1 Zcwpw1 Tmem229b Zfp598 Trappc6b Stx18
Pdlim5 Pex6 Pdp2 Esyt3 Mcm8 Immp2l Zfp871 Pbrm1 Sptlc1 Susd6 Lgals8 Msh6 Gm21974 Agfg2 Kng1 Ccnb1ip1 Taf5 Gtf2a2 Pnisr Mapk12 Mdc1 Acot7 Plk1 Ezr Lsg1
Nras Adamts8 Gdf15 A1cf Fbxl9 Matn2 Mier1 Rab40c Tle5 Uap1 Cryzl2 Igsf3 Wbp4 Atp9a Dennd2d Nhlrc2 Nkx3-1 Opa3 Ambp Hps1 Osr2 Fnbp1l Hif3a Apoh Kcne3
Esam Zbtb48 Rere Srp14 Cenph Mvb12b Rwdd2a Aldh3a2 Tmem63a Snap47 Nphp1 A030005K14Rik Ascc2 Ifnar1 Pacs2 Gm5617 Chst7 Gatc Inka2 Nrg4 Tnip1 Trim63 Ostc Tbl1x Cul2
Hdac8 Serpind1 Plekhb1 Diaph3 Usp19 Cyba Ctxn2 Hpn Sspn Txn1 Pnpo Nlrx1 Tk2 Nfya Capn1 Spata20 Ecm1 Ppp3cc Txn2 Zdhhc14 Fam169b Lcn2 Selenom Eef1akmt4 Slc38a9
Csnk1g1 Gm5464 Xkr8 Slc16a6 Galk1 Elapor2 Tcf15 Pigq Nudt18 Nifk Lrrc51 Rnf135 Lss Depdc7 Alg13 Ly6e Sde2 Zbp1 Bmp2k Ackr2 Irf7 Stk11ip H2-T22 Zfp184 Gng2
Pfn1 Ntn1 Nudt7 Ppp2r5b Stk10 Zfp622 Lrfn4 Cyp2e1 Eed Igfbp3 Kti12 Ppl Gdpgp1 Pdia5 Xrcc5 Irf8 Cdk5rap2 Mink1 Spata6 Dcst1 G6pdx Swap70 Tmem67 Dcakd Ntan1
Arhgap45 C1galt1c1 Tbcc Mnt Arhgef39 Galnt10 Wbp11 Gclm Apcdd1 Zfp109 Adgrg1 Ankrd13a Hsp90ab1 Npat Elp2 Sohlh2 Pop7 Thy1 Nxf1 Syne2 Hdlbp Scnn1a Ctu1 Sebox Nek6
Ranbp6 Mrm3 Klc3 Dnajc17 Ackr3 Foxo3 Mterf2 Bckdk Nudt5 Taf4 Csnk1g3 Mettl16 Asphd2 Rsph9 Vamp8 Mief1 Mt1 Prrc2b Wipi1 Zkscan1 Lbh Furin Ccna1 Col22a1 Bambi
Rbm5 Slc26a6 Clec4a3 Ndufa11 Edc3 Ano6 Dido1 Anapc10 Rfx3 Mei4 Pds5a Gabarap Kctd21 Nsmce3 Ubap2l L2hgdh Morc3 Tet3 Pgm3 Dctn6 E2f4 Cebpg Hey2 Pdik1l Cnst
Ninj1 Plac8 Rnf181 Pank3 Fbxo10 Rpusd2 Rbm8a Zkscan17 Magi1 Hspa9 3300002I08Rik Ugt1a1 Ankrd34b Mrgbp Zbtb43 Nudt3 Ube4a Cdk2ap1 Phf14 Ccdc9b Pea15a Zeb2 Tmx3 Pcdhgb2 Tmco6
C8b Grpel2 Cttnbp2nl Ddx39a Zfp207 Zbtb34 Lrrc57 Cxcl5 Gab3 Grsf1 Cars1 Slc43a2 Mpp2 Igsf10 Lrrc24 Pet117 Cldn4 Lin28a Apol7a Ercc6l Fuca2 Zfp30 Cpne7 Cdc14b Ces2a
Timm23 Gna12 Otud3 Tedc1 Rhcg Myo1d Sec22b Ptpn21 Slc36a4 Gdnf Chst5 Smchd1 Tnks Phc3 Zfas1 Snx6 Slc16a3 Vtcn1 Tnfaip8 Acadm Nfyc Des Il10rb Mia2 Mynn
Cop1 Zfp507 Zfp12 Mnx1 Mapk1 Zfp524 Lrch3 Gm5475 Ggps1 Cnpy3 Arxes2 Tmem74 Cdyl Acvr1b Atp6v0e Tmem198 Rragd Mark4 Tmem80 Usp26 Ccl2 Phc2 Mrpl3 Mief2 Eif3e
Enpp1 Rplp1 Tnfsf12 Mki67 Cyp7b1 Bms1 Osbpl1a Rsbn1l Mis18a Tmem140 Mesd Nrm Tmem242 Hrct1 Ctdsp2 Itm2c Nfia Ddias Trim7 Idh1 Abca3 Psen1 Kansl2 Upf2 Fbxo3
Pold3 Eomes Lgi4 Espn Top1 Fgd4 Ube2k Trim62 Nek1 Arid2 Peg10 Clk2 Zcchc17 Gpha2 Pnn Hmgxb4 Ubn2 Abcb11 Rpia Rad1 Nptn Dhx9 Plagl1 Sat1 4930519G04Rik
Tmem19 Pitx3 Slc6a6 Arl10 Pdia3 Plekhm1 Dkk2 Ackr5 Babam2 Map3k15 Mcts1 Lamtor4 Tnfrsf21 Mettl5 Bccip Sephs1 Stat6 Snx32 Vamp5 Sparc Pabpc4 Vma22 Mfsd2a Tle2 Uxt
Gm10642 H2ac21 Ephb2 H2bc4 Large2 Api5 Cyc1 Sycp1 Cox16 Tmem205 Ptpn11 Ankmy2 Kars1 Acnat2 H2ac6 Eif3f Lsm12 Ercc5 Scara3 Rfc5 Negr1 Arl8b Lin54 Ncbp2as2 Tbce
Uros Rpl37a Rcor1 Shfl Acot9 Rbbp8 Bst2 Phyhd1 Csf1 Vsig10 Snx27 Fam110c Odad1 Hrg Zfp141 Bnc2 Nhp2 Dclre1a Ermardl2 Thsd7a H2-T5 Elp3 Lin7b Sox13 Chrnb2
Tmem127 Hint3 Dpagt1 Fbxl14 Lefty1 Tent2 Dynll1 Vps37a Ubash3b Trmt2b Tmem216 Bcar1 Fam217b Tbc1d16 Serp2 Dclk2 Inpp5b Cacnb2 Rpl19 Sh3pxd2b Gemin7 Aebp2 Zranb1 Trabd2b Serf1
Tifa Samd1 Spryd7 Fcgr3 Ticam1 Shkbp1 Notch3 Vrk2 Ptgr1 Abcg8 Gtf3a Vezf1 Tzmp1 Lrpap1 Arhgap31 Cirsr Ebf2 Galnt3 Abce1 Zfand1 Cables1 Akr1c14 Otub1 Irf2bp2 Zbtb5
Zfp990 Pcdhga2 Tc2n Rbsn Rpl13a Uba7 Qprt Cd109 Rara Bacc1 Nuak2 Slc12a5 Rad54b Herpud2 Ermardl1 Madcam1 Dhrs9 Cstdc2 Tnf Clptm1 Sh3kbp1 Zfp551 Odad3 Asah1 Foxred2
Xbp1 Asgr1 Vapa Zfp575 Dad1 Map3k2 Nectin3 Napa Brpf3 Tert Sec31b Vps13c Vrk1 Osbpl6 Slc4a11 Tomm7 Prelid1 Pld3 Nipsnap1 Zfp345 Ndufc1 Mecom Dennd1a Mrpl22 Tmsb10
Uvrag Wtip Tgfbr3 Slc49a3 Rnf125 Ppargc1b Rab20 Gpr160 Stpg2 Lamp2 Atf7ip Ppp2r3d Fbxo45 Vps35 Mapk8ip3 Cox6a1 Ell3 Trmo Pif1 Zc3h13 Zdhhc9 Bcl2l11 Cd59b Zfp644 Dnajc11
Cenpi Hus1 Tstd3 Cgn Qtman Syde1 Scoc Gga3 Arl2 Blmh Camkk2 Dnm2 Gm10699 Tmem131 Chrnb4 Prr5 Slco4a1 Draxin Zfpm1 Zcchc24 Ctps2 Man1b1 Stoml1 Acox2 Abca2
Matcap1 Chchd4 Gna11 G3bp1 Nop16 Mmaa Dlgap2 Cdh6 Atpaf2 Cdon Zbtb26 Dbp Nup205 Nfatc4 Zfp821 Atp1b2 Rtel1 Csf2rb Pramel1 Fbxo30 Coro7 Fam221b Tfap2c Kif1a Fcho2
Tirap Kntc1 Cmtm3 Lsm11 Tns3 Rasa1 Cdc34 Degs1 Htr2b Gpatch8 Pdxdc1 Zfp945 Snrnp200 Krt19 Smarca4 Lama1 Zkscan4 Ccdc34 Tpk1 Slc35b1 Bhlhb9 Impdh1 Dnai4 Bok Srr
Flt3l Extl1 Ces1f Net1 Terf2 Fn1 Alkbh5 Foxj3 Cimip5 Kpna3 Klhl3 Ston2 Rcn1 Srsf6 Mettl8 Bud31 Sat2 Zmym2 Efl1 Tom1l2 Ndufs6 Smim24 Proser2 Glt8d1 Rab5c
Zfp111 Tnks2 Dynlrb1 Eif2ak3 Psmd2 Trip6 Dse Ank Muc1 Adtrp Cdkal1 Wnk2 Ssx2ip Tmem260 Ccdc120 Abca6 Psmc4 Rbm48 Rxylt1 Urgcp Slc66a1 Top3a Fam193b Mrpl53 Wdr62
Hoxa3 Zfp346 Rab3a Pde8a Zswim3 Cdc42bpg Zfp772 Pex14 Aar2 Tpm1 Zpr1 Tada1 Rabggtb Cpe Hus1b Pip5kl1 Dhx16 Gm5447 Ppcdc Ghitm Krtap28-13 Kank1 Aldh18a1 Zfp414 Sult1b1
Rpap2 Vps26a Coq9 Prpsap1 Limk2 Lrrc2 Rex1bd Aif1l Rpgrip1 Cbln3 Urb1 Dbnl Arfrp1 Smc1b Arhgap30 Thoc3 Ripk1 Tfrc Vwa8 Cdkn2b Gm43738 Cd2bp2 Fam120b Trappc10 Tmem106c
Fez1 Stk39 Brme1 Eps15l1 Rhot2 Ccnb2 Kmt5c Ap4e1 Arnt Dmrt1 Ccser2 Snd1 Glyctk Siral2 Pkdcc Timp2 Kif9 Trim24 Adrb1 Tchp Mzt2 Topaz1 Arhgap1 Stk4 Slc6a17
Mybbp1a Srpra Ovca2 Trav13-2 Sting1 Relb Svil Zzz3 Lipt1 Clstn1 Nabp2 Oard1 Slc35c1 Eif4enif1 Fech Gypc Ikbip Med10 Neil2 Dmtn Mgst1 Sel1l3 Rasl2-9 Sf3a1 Golim4
Zbed6 Lgalsl Gpr63 Kank2 Pcsk5 Mtr Irs2 Cep128 Ccnq Cenpk Hmbox1 Wac Sdhaf4 Rgs2 H3-3a Ndufaf3 Wfs1 Stard10 Sf3b3 Mims2 Utp18 Atp5mf Mettl25b Rptor Cdip1
Zfp560 Imp4 Hvcn1 Ramp1 Prr12 Naa20 Prkaa1 Mypop Hsph1 Ehd4 Rdh12 Agtpbp1 Cxcl11 Gmpr2 Mtrf1l Rassf6 Tmod3 Sharpin Exosc5 Ghdc Erich1 Sh3bgrl3 Kcng1 Virma Mien1
Alg5 Gm21985 Ces1g Cnpy4 Dmwd Prrx1 Nucb1 Cfap20 Nsun5 Mib1 Cyp2c50 Foxj2 Rpain Akap8 Ppa1 Erp44 Pdcd2 Pknox2 Neu3 Llgl1 Kcnk6 Aadat Yars1 Ccdc150 Mtnap1
Smpdl3b Erlin2 Fance Ddx25 H2-Q6 Amigo1 Commd6 Zfp267 Lpin2 Fubp3 Pard3 Rbm42 Atxn2 Senp2 Ifi30 Cfap298 Zdhhc1 Alg2 Tmsb15l Odf2l Dazap2 Ddrgk1 Slc35b2 Atp8b1 Wdr43
Pir Tiam2 C1qtnf1 Pla2g7 Emx1 Edem1 Dll1 Afg3l2 Slc39a11 Klhdc10 Tm9sf5 Tpd52l1 Slc4a8 Foxp2 Bmpr1a Ugt1a6a Tsr3 Lgals2 Yipf3 Atp1a3 Garre1 Rac3 Poc5 Pwp1 Tnfsf13
Jade1 Ndrg2 Lamtor2 Zdhhc18 Nceh1 Slc29a2 Catsperg1 Rsl1 Rc3h1 Slc18b1 Zfp580 Sgms2 Gm17324 Myo5a Ccdc28a Actr1a Epb41l3 Sec13 Popdc2 Inava Nsrp1 Ube2v2 Dab2ip Xndc1 Csf3
Zfp426 Zbtb42 Cables2 Cnot9 Irs3 Pcdhga7 Magi2 Lat2 Naa38 Polr3gl Kctd12b D930048N14Rik Arvcf Slc7a2 Ldhb Ccdc39 Lrriq4 Gng7 Clpb Flvcr2 Dcbld2 Gemin2 Shroom2 Slc17a6 Parm1
Rmi1 Ces2e Slc10a1 Ninj2 Fmn1 Anapc16 Mpz Ctbp1 Fgd3 Gpt Lasp1 Gfm2 2610318N02Rik Slc25a46 Rnf32 Stx1b Uba3 Fbxl20 Thap3 Ccdc186 Klhl29 Elovl5 Ndufb8 Snapc4 Apool
Scml4 Zfp354a Arrdc4 Unc5d Porcn Rhbdf1 Ttc27 Eef1b2 Rpl39 Rerg Peg3 Fam149b Ypel2 Timm50 Nxph3 Gm14326 Metap1 Meaf6 Cox6b1 F11r Tnfrsf1a Stra6l Recql5 Pgap4 Usf2
Cmc2 Dock1 Tpx2 Celf6 Fbxo48 Foxd1 Mfn2 Agrp Tmem170 Cad Cdc50a Tmem201 Zdhhc16 Ppp4r3b Btbd3 Afmid Grk6 Tmem230 Tmem14c Arrb1 Piezo1 Pa2g4 Epha1 Rgs9 Pik3ip1
Acacb Rnf220 Esd Pikfyve Bola2 Scnn1g Hsp90aa1 Erh Cmtm6 Mtmr11 Rab11fip5 Ttc28 Hcfc2 Gm37240 Golm1 Galnt6 Vasn Rbx1 Usp1 Kxd1 Jazf1 Heca Nrdc Mib2 Ofd1
Syt9 Lpcat1 Tor4a Polr1h Hgsnat Sp9 Ei24 Myo5b Sec16a Ube2d1 Macroh2a1 Gm21992 Nit1 Mcrip1 Gnl1 Csnk1g2 Tecr Prpf4 Yipf2 Zmiz2 Bid Ms4a13 Pdxp Arfip2 Zhx3
Morc4 Slmap Setbp1 Cd300lg Arhgdia Ecd Zmat2 Tyw1 Tsn Spart Ptpn23 Mrps31 Tbl2 Gnas Wdfy1 Spag9 Dnase2b Pja2 Fbxo38 Prpf31 Zbtb41 Rock2 Rpp38 Ptk2 Cetn3
Itih4 Hic2 Hmgb2 Gcc2 Fgfr2 Pigc Uhrf1 Lctl Camkmt Hpf1 Zfp410 Sh3d19 Pxdc1 Sppl3 H3c1 Zfp382 Pkig Brpf1 Acot11 Insig1 Mrps18c Adck1 Atf4 Psmd8 Adss2
Rrp9 Crppa Evc2 Egfr Flrt3 Oxct1 Ralgps2 Ap3s2 Zbtb35 Tinf2 Serpine1 Hadha Rfxank Pik3c2a Gm10549 Washc4 Tmem86a Evc Ptpn14 Zfp1 Sarm1 Odr4 Traf6 Ssbp3 Slc19a1
Slc25a32 Tvp23b Emb Arhgef37 Ttc16 Ric8a Cfap251 Trmt13 Gtf3c4 Hddc3 Thra Mrtfa Fam234b Ngly1 Mpzl3 Raet1d Rbm4 Nt5dc3 Klf9 Bltp3b Zfp770 Celf1 Ccdc87 Pdk2 Sema4f
Nat8f1 St3gal6 Tent5a Nosip Pdpk1 Tcf7 Ccdc117 3110070M22Rik Cep97 Thrb Rbbp9 Tor1aip1 Ier3 Crkl Nob1 Acat3 Slfn9 Kdm5b Lnx1 Adprs Klf3 Rab8b Garnl3 Nmd3 Arap3
Hlf Ifi204 Trim11 Dnhd1 Ppil1 Brdt Sec24c Setdb2 Tkfc Trappc11 Zfp319 Ech1 Zfp473 Kansl3 Coa6 Itpr3 Ptpn2 Fut1 Epha7 Hsd3b7 Slc35e2 Med21 Golga7 Ptpn13 Siah1b
Ints7 Xpo6 Knl1 Tmem177 Ppp4r2 Wdr38 Pde10a Tasor Scyl2 Ddx55 Alpl Yeats4 Renbp Polr3k Gstm2 Rnf187 Tmem39a Ercc2 Setd2 Sp3 Zc3h10 Cds1 Ier2 Gpr3 Chmp1b2
Trim3 Rasgrp3 Cnbp Khsrp Lrguk Qki Hibch Exog Rec8 Pold2 Blvrb Prdm9 Sesn2 Ro60 Scd1 Clec4g Cnot1 Epdr1 Plbd2 Nptx2 Elk3 Schip1 Elmod2 Zbtb8os Mtf2
Glb1l Hddc2 Stau1 Itga3 Ntf5 Micu3 Nucleolin Stard13 Akr1c6 Fan1 Chst1 Cdca8 Raver1 Ssbp2 St13 Zpbp Tmbim4 Wdr5b Enpp4 Pcgf5 Rcsd1 Sbf1 Tmem40 Sccpdh Sqstm1
Stx17 Depdc1b Wdr31 Mta3 Sh3bgr Gramd1c Ahctf1 Wrn Cdh11 Sult1a1 Dhrs4 Ankle1 Ush1g Smim14 Rbis Spata2l Ddx24 Amigo2 Oasl1 Trmt1 Rtn4rl1 Vezt Fam204a Commd3 Myo5c
Kcnq1 Fh1 Cpne1 Slc35a3 Gbp2 Upb1 Osbp Dagla Tmcc3 Ankrd45 Rasl11a Nrp1 Zdhhc7 Rplp0 Ciao1 Hmg20a Hnrnpll Erap1 Nudt16l1 Pten Ogdhl Pcp4l1 Ifi27 Hfm1 Gas7
Zcchc4 Stk11 Tbata Ndufc2 Prrc1 Axin1 Eif2ak4 Lsm2 Clint1 Prss36 Nudt6 Tysnd1 Sgo1 Naa35 Ubtd2 St3gal3 Zfp324 Ciao3 Cbx5 Rhoj Utp20 Mc1r Usp13 Cdpf1 Vrtn
Kcnk12 Maged2 Lig4 Btg2 Mrps30 Psip1 Gm5627 Pafah1b2 Septin6 Myo9a Zmynd15 Yipf4 Urod Setd6 Arpc4 Rcn3 Coro2b Kmo Ccnd2 Chka Ube3a Fbxw8 Vpreb1a Adamts5 Ranbp9
Adar Psph Chsy3 Emilin2 Rarres1 Wbp1 Commd1 Selenos Prkcsh Pofut4 Irx5 Ints3 Gda Tcte3 Fbxw5 Tra2b Ttll1 Arf3 Gxylt2 Itgb3 Ppih Serpina1a Gdf1 Kmt5a Rabgap1l
Nfatc2ip Zbtb7c Gas2l3 Stxbp3 Suclg1 Nudt12 P2rx4 Vdac2 Ankrd13c Sipa1l3 Kcnc3 Sptlc2 Efr3a Mtss1 Smim33 Zfp169 Cbl Gpr50 Fut4 Hook2 Pdlim7 Psmd5 Hccs Stk38 Zscan22
Zfp948 Usp46 Sulf2 Caap1 Gtf2ird1 Ormdl2 Senp8 Pdhb Hao1 Fanci Plscr3 Rpl36a Ablim3 Ap3s1 Ttc9c Mrpl13 Pdcd7 Actr6 Cenpb Osbpl8 Anxa11 Gphr Ctdnep1 Arhgap17 Glb1l2
Kcnn2 Cd6 Dffb Psd4 Fam53c Prkag3 Ipo8 Tada3 Mrps5 Rnf213 Tatdn3 Ipo5 Taf3 Sdhaf2 Rras2 Ctbs Rpl15 Rhog Calhm2 Ttc5 Gm14393 Steap4 Grhl2 Tspan12 Tcn2
Entrep3 Cep55 Mbd6 Zfp143 Mettl2 Arhgef19 Cln8 Rngtt Tgtp2 Fgf9 Dvl3 Dut Slc27a6 Maml3 Mlst8 Nap1l4 Etv6 Misp3 Cwf19l1 Ift54 Trim27 Cd80 Ahsg Megf6 Ubap1
Ubl7 Folr1 Rnf6 Arhgef9 Serpina1b Cdh5 Dlec1 Ndufs8 Sgta Abcc1 Ngrn Duoxa1 Slc72a1 Fmnl2 Rnf24 Rb1 Stambpl1 Hyi Prom1 Pgghg Gamt Atrn Psmb9 Wnk4 Pias4
1700020L13Rik Tpra1 Nr2c2 Tbc1d5 Lonrf1 Bco2 Rasa4 Vti1b Plekhg3 Med12 Atp6v1e1 Ift25 Zfp946 Mcfd2 Tnni3 Tbc1d12 Ttll12 Rela Eif4ebp3 Ciapin1 Slc25a24 Prss48 Sinhcaf Slc1a6 C1qc
Pfkfb1 Chd6 Dhx37 Zfp185 Cxcl12 Stx2 Cct3 Otud6b Ranbp3 Cdc42ep3 Pkn1 Zbtb37 Klhl4 Eif5a Epc2 Etfa Moxd1 Tm6sf1 B4galt1 Klhdc2 Rnf144a P2ry4 Tdp1 Gpr137c Zfp819
Mrnip Numbl Ccne2 Zfp94 Trim16 Nmral1 Acta2 Ik Mfng B4galt7 Man1a2 Sox17 Rtkn2 Ccdc182 Hid1 Mip Atn1 Cdc23 Zfp516 Dhx35 Loxl4 Snapc1 Col16a1 Ust Hapln1
Tsacc Ndufa8 Pxylp1 Rbm10 Uimc1 Ptch2 Pgbd1 Esrp1 Rpl12 Mcrip2 Ccdc138 Ugt2b36 Setd5 Serinc3 Nampt Rtf1 Prorp Tcf25 Ranbp17 Ndufv3 Rrm2 Ift52 Ccdc57 Entr1 Acp3
Stoml2 Col13a1 Naaa Rnf31 Ntm Glrx Cnnm2 Tnfrsf11b Homer1 Tmem176b Chek2 Igsf6 Selenoi Zfp280d Ttll5 Pgd Tspyl4 Sin3b Acbd3 Kcnt2 Smad1 Cckbr 4930447C04Rik Mapkapk2 Rhbdd1
Slc25a21 Nfatc2 Fbxo32 Haspin Ndufs4 Ocln Lgals9 Bmp7 Eif4e3 Zfp971 Abl1 Mycn Slc35h1 Rad52 Anxa8 Irf6 Anxa3 Dram2 Ccl25 Rab21 Phka2 Txlng Frmd5 Lonrf3 Wdr35
Psmd14 Tmem41b 4930522L14Rik Zfp846 Apc2 Hspd1 Npr2 Aco2 Gpc3 Nxt1 Pfdn2 Ift172 Ctnnal1 Trnt1 Pcsk4 Eipr1 Eloc Them6 Pola1 Ccl27a Clba1 Picalm Ttl Cotl1 Snrnp25
Pcnx4 Zscan20 Sos1 Vps11 Dedd Ppp1r12b Cd28 Zfp664 Atp5f1b Zfp719 Afg3l1 Abcd1 Nipal1 Adamtsl3 Vipr2 Gatb Dtl Trim47 Sbno2 Thrap3 Gm10762 Rhoq 4930519P11Rik Mutyh Unc13b
Jpt2 Atp6v1d Tssc4 Ptgfrn Camsap1 Asphd1 Rps6kl1 Tmem64 Peli2 Adcy9 Rcc1 Gtpbp4 Endog Zfp747l1 Yaf2 Fads1 Lrrc14 Dnajc12 Smyd2 Nufip2 Lrch4 Gpr146 Banf1 Farsb B4galnt1
Gfpt2 Mavs Cilk1 Zranb2 Leprot Cdca4 Hacl1 Mtx2 Mmp11 Lat Mpv17 Ehhadh Rnf44 Tal1 Hoxd10 Rhbg Dtx3 Acat2 Dock5 Kif17 Ints2 Tlcd5 Aqp3 Peli1 Gstz1
Rilp Dusp22 Cul3 Celsr3 Plscr1 Rps25 Cxcl1 Zfp26 Msh3 Sel1l Saxo2 Edf1 Tdrd12 Tcaim Me3 Sugt1 Usp3 Ranbp10 Zfp69 Igsf1 Anapc2 Myo1g Syf2 Zfp952 Cntln
Cdkn1a Dld Ipo9 Zfp180 Il4i1 Imp3 Rtn3 Tns1 Dbn1 Nova2 Casp4 Cnpy2 Ubqln1 Scp2 Eif2b2 Eef2kmt Slc9a3 Pi4ka Reln Rnft2 Ubald1 Mtnd3 Arrdc3 Chrd Tdp2
Ddt Kdm5d Cwc27 Nudt21 Ubl4a Enox2 Lrrc42 Prss35 Atp1b1 Cib1 Elob Chad Lhfpl5 Mitf Tmem266 Sec14l2 Lrrc17 Stx6 Boll Kcnd1 9030624G23Rik Kiss1r Necap2 Azin2 Gm28036
Sgsm3 Nsg1 Med26 Nvl Nfkbid Rabl3 Mapk6 Srp68 BC029722 Mogat2 Mdp1 Vamp1 Hivep2 Rexo4 C1qtnf6 Poglut3 Pik3c2g Gadd45b Wdr36 Gas2 Usp2 Cul9 Lyplal1 Bud23 Faap24
Gjb1 Ddx41 Irak4 Esf1 Adat1 Plekhh2 Rnaset2b Wdtc1 Osgin1 Dusp23 Hat1 Tmem168 Rwdd3 Slc16a1 Asb7 Psma8 Lrif1 Cfap299 Cdh4 Haus3 Rpl11 Mthfd2l Sav1 Snx17 Psmc1
Rnasek Gtpbp10 Tpm3 Ppp1r2 Rps28 Sertad4 Socs7 Smpd5 Rasal2 Zdhhc20 Med18 Pla2g12b Glcci1 Vwa5b2 Txlna Fbxl13 Crebzf Calm1 Pced1a Jmjd8 Trmt9b Dym Ctps1 Prkn Cdr2l
Apba3 Casp6 Stambp Ift80 Pcnp Fes Fzd5 Men1 Wnt11 Bnip2 Synm Dcdc2b Amd1 Rgp1 Cacna1h Cacybp Slc25a5 Tmem41a Rasgef1b Cav2 Cd5l Rell2 Mtfr2 Hadhb Ulbp1
Cmtr1 Dnttip2 Tcaf1 Tpmt Camk2g Pdcl Dph7 Rufy4 Pcolce2 N4bp3 Bicdl1 Enah Ccdc47 Gphn Rbm12b2 Ezh2 Cav1 Matk Adm2 F3 Cyp2a12 Mtm1 Rbl1 Wif1 Akr1b8
Gsn Chrnd Pus1 Mrpl17 Ankrd24 4930544D05Rik Stxbp6 Prr14 Dscaml1 Bicd1 Lmtk3 Cdc45 Aldh9a1 Med27 Zfp605 Adgrl3 Kyat1 Gnl3 Ggn Rsl1d1 Atp6v0e2 Calhm5 Map2k2 Kit Stxbp2
Orai3 Pdk3 Kcp Ttc3 Fbxw11 Anapc1 Syne3 Entpd7 Smim26 Ccar1 Ccdc83 Trio Pnpla8 H2bc22 Pde4a Psmb8 Slc19a2 Areg Sar1a Isca1 Drc4 Foxq1 Mtus2 Rnf14 Tmem132a
Tmie Rps3 Brsk2 Col6a2 Manbal Angptl2 Ppp1cb Cryl1 Exoc2 Timm9 Atg3 Hdhd2 Rexo2 Agl Mdga1 Cant1 Pink1 Pnpt1 Psmc6 Rps6kb2 Paxip1 Tnfrsf13c Tbp Mtif3 Rev1
Epop Fbxo21 Otulin Tcaf2 Ptrhd1 Ca12 Zc3hc1 Fndc4 Tbc1d9b Mplkip Atf6b Lsm14b Zup1 Cdyl2 Lacc1 Smagp Adamts6 Zscan26 Toe1 Telo2 Dph2 Ttc36 Rbfox2 Aifm1 Apln
Elf3 Wdr76 Polr2b Coa5 Pcmtd1 Ndufa3 Tubb2b Birc2 Smtnl2 Pde7a Cd164l2 Pzp2 Egr3 Paqr3 Gtf3c6 Gm6658 Mis12 Cdk5 Antxr1 Sowahc Lcp1 Tmem8b Cmc4 Hdac10 Abtb1
Gosr1 Myo1b Tmt1a Pex10 Gpr137b Pdcd11 Eml5 Riox2 Zfp119b Gm10719 Habp2 Smpd1 Aqp1 Pak1 Lclat1 Mageh1 Fam174c Rab4a Fuz Gm20715 Jade2 Them4 Atr Fbxo36 Ptger4
Isyna1 Ptges3 Ttc17 Srcin1 Ric3 Dact2 Fam43a Parp3 Ppp3cb Plcb3 Thsd1 Fbxl22 Chchd1 Rrp12 Cp Olfm1 Chd2 Zfp942 Rac1 Mn1 Eif2d Sgcd Fbxl18 Senp7 Zer1
Vapb Cct7 Tomm40l Exoc1 Antxr2 Sdhd Ing2 Ccdc17 Polr1g Lipe Hectd2 Dhx29 Man2b1 Liat1 Zbtb32 Ppfia3 Slc19a3 Tmem44 Hsd17b4 Ap5z1 Srgn Acsm1 Smox Tbcd Lca5
Pde4dip Lurap1 Wrap53 Nr1d2 Ttc39d Dusp1 Dusp19 Trh Lars1 Nat2 Coa3 Angptl8 Ubxn10 Czib Srf Zbtb49 Casp8ap2 Romo1 Ddx20 Scfd1 Aktip Alg11 Lztr1 Rps6ka3 Nsun7
Crot Ugt2b5 Taf12 Ypel1 Apoc3 Mcoln3 Fitm2 Fam3c Get1 Spp2 Wsb2 Selenoo Smim8 Ino80 Nr5a2 Prcp Mnat1 Dedd2 Esco2 Pnrc1 Garin5a Irf2bp1 Tigd2 Smad4 Tbx2
Fcf1 Cep192 Tgfa Adamts12 Usp10 Rps18 Chrna7 Pbxip1 Rnf145 Copa Nelfa U2af2 Bin3 Brat1 Ndufs3 Dip2c Tgif1 Hsd17b14 Ctdspl2 Gtpbp2 Slc9a5 Nfkb2 Derl3 Rhobtb1 H13
Snx13 Plcg1 Slc5a5 Sct Fabp5 Nckipsd Cfdp1 Rab14 Tmem128 Rusc2 Pcdh7 Lman2 Spast Dimt1 Zfp174 Pdgfra Anapc4 Snrpd1 Vps33a Foxf2 Map1lc3a Pak1ip1 Foxk2 Adrb2 Zfp236
Upf3b Ppil2 Lrr1 Gpsm3 Gpc1 Tmem217b Frat2 Hnrnpr Dtwd2 Ncstn Steap2 Elac2 Drc3 Kifap3 Ripor2 Inhca Fimp1 Rab4b Ttc13 Eri2 Cs Ndufb11b Chrm5 Pnpla7 Tmem158
